# osteopetrosis

Organism: Homo sapiens
Source: Rat Genome Database disease ontology annotations
Evidence codes: EXP inferred from experiment; IAGP association of genotype and phenotype; ISO sequence orthology; ISS sequence or structural similarity

An osteosclerosis that has material basis in lack of bone resorption which results in abnormally hard and brittle bones.

Genes annotated directly (22):
- CA2 (carbonic anhydrase 2): susceptibility, IAGP PMID:1301935
- CD36 (CD36 molecule (CD36 blood group)): IAGP from ClinVar PMID:25741868
- CEBPA (CCAAT enhancer binding protein alpha): ISO PMID:23580622
- CLCN7 (Cl-/H+ antiporter 7): EXP from CTD; IAGP from ClinVar; IAGP from ClinVar PMID:11741829; 6 more
- CSF1 (colony stimulating factor 1): ISO PMID:12379742; ISS from MouseDO
- CTSK (cathepsin K): ISO PMID:10469835
- FERMT3 (FERM domain containing kindlin 3): EXP from CTD PMID:18278053
- FOS (Fos proto-oncogene, AP-1 transcription factor subunit): IAGP from ClinVar PMID:25741868
- FOSL1 (FOS like 1, AP-1 transcription factor subunit): ISO PMID:10655067
- GHR (growth hormone receptor): ISO PMID:14632687
- JUN (Jun proto-oncogene, AP-1 transcription factor subunit): ISO PMID:15314684
- LRP5 (LDL receptor related protein 5): IAGP from ClinVar; IAGP from ClinVar PMID:11741193
- LRRK1 (leucine rich repeat kinase 1): ISS from MouseDO
- MANEAL (mannosidase endo-alpha like): IAGP from ClinVar
- MITF (melanocyte inducing transcription factor): ISS from MouseDO
- NUP160 (nucleoporin 160): IAGP from ClinVar PMID:25741868
- PRELP (proline and arginine rich end leucine rich repeat protein): IAGP from ClinVar PMID:25741868
- SCN2A (sodium voltage-gated channel alpha subunit 2): IAGP from ClinVar PMID:25741868
- SNX10 (sorting nexin 10): IAGP from ClinVar PMID:25590979; IAGP from ClinVar PMID:25741868
- TCIRG1 (T cell immune regulator 1, ATPase H+ transporting V0 subunit a3): IAGP from ClinVar PMID:10888887; IAGP from ClinVar PMID:11532986; IAGP from ClinVar PMID:15300850; 3 more
- TNFSF11 (TNF superfamily member 11): EXP from CTD PMID:17632511
- WFS1 (wolframin ER transmembrane glycoprotein): IAGP from ClinVar PMID:11244483

Further genes annotated to more specific terms (8):
CCDC154, CLCNKB, IKBKG, OSTM1, PLEKHM1, SLC4A2, SSU72, TNFRSF11A

Identifier: DOID:13533
Synonyms: Albers Schoenberg disease; Albers Schonberg Disease; Albers Schönberg disease; Congenital Osteopetrosis; marble bone; Marble Bone Disease
Parent terms: is a osteosclerosis
Child terms with annotated genes: Worth syndrome (1); ectodermal dysplasia and immunodeficiency 1 (1); autosomal dominant osteopetrosis 1 (2); autosomal dominant osteopetrosis 2 (1); autosomal recessive osteopetrosis 5 (1); autosomal recessive osteopetrosis 8 (1); autosomal recessive osteopetrosis 3 (1); autosomal recessive osteopetrosis 1 (3); autosomal recessive osteopetrosis 2 (1); autosomal recessive osteopetrosis 4 (2); autosomal recessive osteopetrosis 6 (1); autosomal recessive osteopetrosis 7 (1); COLOBOMA, OSTEOPETROSIS, MICROPHTHALMIA, MACROCEPHALY, ALBINISM, AND DEAFNESS (1); Autosomal Recessive Osteopetrosis 9 (1); Autosomal Dominant Osteopetrosis 3 (1)
